Disease: brachydactyly
Species: Rattus norvegicus
Database: Alliance of Genome Resources disease annotations
Description: A dysostosis characterized by short fingers and toes.
Identifier: DOID:0050581
Synonyms: brachydactylia; brachydactylias; brachydactylism
Parent terms: is a dysostosis; is a Congenital Limb Deformities
Child terms with annotated genes: acrocapitofemoral dysplasia (1); brachydactyly-syndactyly syndrome (1); fibular hypoplasia and complex brachydactyly (1); temtamy preaxial brachydactyly syndrome (1); multiple synostoses syndrome 1 (2); brachydactyly type A1 (3); brachydactyly type A2 (4); brachydactyly type A4 (1); brachydactyly type B1 (1); brachydactyly type C (1); brachydactyly type D (1); brachydactyly type B2 (1); hypertension and brachydactyly syndrome (1); metaphyseal dysplasia-maxillary hypoplasia-brachydactyly syndrome (1); chondrodysplasia with platyspondyly, distinctive brachydactyly, hydrocephaly, and microphthalmia (1); Brachydactyly, Type E (2)
Evidence codes: IEA electronic annotation

Associated genes (2):
- Slc26a2 (solute carrier family 26 member 2): implicated via orthology, IEA based on SLC26A2 (Hsa)
- Hoxd13 (homeo box D13): implicated via orthology, IEA based on HOXD13 (Hsa)

Further genes annotated to more specific terms (12):
- Bmp2 (bone morphogenetic protein 2)
- Bmpr1b (bone morphogenetic protein receptor type 1B)
- Cdk7 (cyclin-dependent kinase 7)
- Chsy1 (chondroitin sulfate synthase 1)
- Gdf5 (growth differentiation factor 5)
- Hdac6 (histone deacetylase 6)
- Ihh (Indian hedgehog signaling molecule)
- Nog (noggin)
- Pde3a (phosphodiesterase 3A)
- Pthlh (parathyroid hormone-like hormone)
- Ror2 (receptor tyrosine kinase-like orphan receptor 2)
- Runx2 (RUNX family transcription factor 2)
